Myeloid cells, Epithelium
Mus musculus, singleCellBase

Papers: Aging-Associated Alterations in Mammary Epithelia and Stroma Revealed by Single-Cell RNA Sequencing
Tissue: Epithelium

Markers, PMID 33378681 (2):
Cd74, Lyz2
